microRNA set: connective tissue development (GO:0061448)
Species: Mus musculus
Database: miEAA, GO Annotations indirect mature

microRNAs (29):
- mmu-miR-31-5p
- mmu-miR-466k
- mmu-miR-124-3p
- mmu-miR-466j
- mmu-miR-466n-5p
- mmu-miR-199a-5p
- mmu-miR-26a-5p
- mmu-miR-425-5p
- mmu-miR-466l-5p
- mmu-miR-466i-5p
- mmu-miR-29b-2-5p
- mmu-miR-3065-5p
- mmu-miR-297a-5p
- mmu-miR-130b-3p
- mmu-miR-9-5p
- mmu-miR-136-5p
- mmu-miR-340-5p
- mmu-miR-466m-5p
- mmu-miR-122-5p
- mmu-miR-26a-1-3p
- mmu-let-7b-5p
- mmu-miR-466f
- mmu-miR-214-3p
- mmu-miR-466h-5p
- mmu-miR-17-5p
- mmu-miR-466d-5p
- mmu-miR-669m-5p
- mmu-miR-181b-5p
- mmu-miR-210-3p
